UGAGGGG
Mus musculus, miEAA, miRBase Seed family mature

microRNAs (2):
- mmu-miR-6927-5p
- mmu-miR-7070-5p
